Transcription factor: MSX2 (msh homeobox 2)
Species: Homo sapiens
Database: ChEA3 tissue library, osteoblast
Content: genes co-expressed with the factor in samples of this tissue

Co-expressed genes (300):
PRRX1, LMX1B, PCSK9, SYNDIG1, RP11-266L9.6, PTGER4, MN1, ZIC1, MROH9, SCML2P2, SLC7A11, PPEF1, PRKCH, CYYR1, LCMT1, CACNA2D3, TMOD3, INSYN1, LRP4, RP11-266L9.3, EYA4, NPAS3, TMEM50A, GHR, KAZN,
PKDCC, ARHGAP17, ZIC4, PIK3C2B, IFNGR1, EGFL6, SIPA1L2, OLFML1, ELN, SIX2, CNTNAP2, ZNF664, SLC2A12, ABCC2, FXYD1, EDNRA, SMTNL2, GUCY1B1, FGD5, IGF1, TTYH2, PRKD3, DOK6, ADSS2, CBX3P2,
CHMP1B, KLHDC7B, PAX1, FABP3, PPP2R1B, TIMP2, SH3RF3, GNAL, FOXC1, GPRC5A, FLRT3, GUCY1A1, HDAC4, MYLK4, SDHDP6, TRPA1, SIX1, SIK2, MISP, ROCK2, CTBP2, MAN2A1, AC073465.1, AL139333.1, CDY10P,
DEFB116, GSTA5, IGHVIII-38-1, ISCA1P3, MTATP6P20, MTND2P7, PSMC1P13, RP11-1059L18.1, RP11-365P13.6, RP11-393K19.1, RP11-402D21.3, RP11-444B24.2, RP11-568J23.7, RP11-593F5.1, RP11-642E20.5, RP13-266I11.1, RPL18AP17, RPL22P22, RPS27P26, RPS2P25, SNRPEP6, SSX14P, TBC1D3P4, TRAJ43, VN1R3,
VN1R92P, DIRAS2, GMDS, PLA2G4A, MBP, CARS1P1, RP11-56P9.4, CABYRP1, CNR1, RP11-589N15.1, ST6GALNAC2, LURAP1L, CYTH3, PLEKHG1, FNBP1, AC092066.6, APP, STK24, DPRX, AIMP1P2, GPRC5D, DNAH10OS, LHCGR, PSAT1, KIAA1217,
CHCHD2P5, KCND3, TGFB3, ATP6V0CP2, CDRT15P5, RPL12P23, BASP1, PALM, HPD, RNF13, RADIL, PABIR1, TRBVA, MTCO1P29, RP5-926E3.1, OR5D17P, TMOD2, RP1-6P5.2, NF1P9, ABCC1, ATP5PBP5, ST6GAL1, GLCCI1, WNT2B, LTC4S,
MYLIP, OR10G7, ALCAM, AC079112.1, GPR174, OR4C49P, PEX12P1, ZBED3, RP11-385N17.3, CAMK1D, SPSB4, LHFPL2, CPT1A, CHRD, USP25, WARS1, SCEL, PALM2AKAP2, PABPC5, S100P, RDX, LAPTM4A, MDFIC, PDE7B, IGF1R,
MAGEB18, KRT17P8, ADGRB3, RP11-835E18.4, IL18R1, ROBO2, WASL, TENM2, GEMIN8P4, KIAA0319, ZMYND11, FZD7, OR7E108P, RP11-1036F1.1, TEX36, GALNT1, SLC67A1-AS, CDC50B, KBTBD7, FOXP2, GAP43, KLF3, MROH8, DUX4L33, VSTM2L,
TMEM74, WASF1, TOX, RWDD4, RP11-983C2.1, CTB-88F18.4, MRPS16P1, SEC22C, RP1-232L22__B.1, ADAMTS3, SLC23A2, C22orf23, ZIC2, JAKMIP3, MACO1, EPHX1, ALDH3A2, CTD-2027I19.2, ARHGAP23, AHCYL2, OR7K1P, LGALS9B, UBLCP1, PLXNA2, DESI2,
ASPRV1, FAM107B, CPZ, KDM1B, IL17F, OR6U2P, RSPO2, ARL6IP5, SLC38A1, SDC2, GAREM1, RANBP9, EMC2, COL14A1, KIR3DL3, CMKLR1, SLC1A4, AUTS2, MTND2P30, HES1, RBMS1, LRRC8D, ARHGAP21, RFX2, FHAD1,
MID1, UBE2H, HS6ST1, UBTD2, SULF2, RCBTB2, PSD2, SLC39A2, TFAMP1, PRKAG2, SLC30A1, STK17A, MEGF9, SLC7A2, CTD-2293H3.3, HIVEP1, HLF, RP3-468K18.7, KIFAP3, ID4, ANO2, PGBD5, TFCP2, PALMD, LMBRD1,
RP11-58C22.1, PIEZO2, WASF2, RP11-121C6.4, PLSCR4, PTPRG, AHR, LATS2, NAB1, CYP1B1, KPLCE, MICD, OGN, ZIC5, NID1, ADAMTS2, FCF1P2, NQO1, RP11-49I11.3, DGKD, ZNF34, SPX, UBE3AP2, HEATR5A, FGFR3
